Vitamin metabolism disorders
Homo sapiens, PanelApp Australia gene panels (green: diagnostic grade; amber: borderline; red: low evidence)

The gene panel contains genes that cause inborn errors of vitamin metabolism. This panel is a component of the Metabolic Disorders Superpanel.

Parent terms: is a Metabolic disorders

Genes on the panel (62):
- MTR (5-methyltetrahydrofolate-homocysteine methyltransferase): green, (biallelic; Homocystinuria-megaloblastic anemia, cblG complementation type MIM#250940; Organic aciduria) PMID:8968735 PMID:27604308
- SLC2A10 (solute carrier family 2 member 10): green, (biallelic; Arterial tortuosity syndrome MONDO:0008818; Other disorders of vitamin metabolism)
- NMNAT1 (nicotinamide nucleotide adenylyltransferase 1): green, (biallelic; Disorders of niacin and NAD metabolism; Leber congenital amaurosis 9 MONDO:0012056) PMID:32533184
- BCO1 (beta-carotene oxygenase 1): red, (monoallelic; Other disorders of vitamin metabolism; hereditary hypercarotenemia and vitamin A deficiency MONDO:0007272) PMID:17951468
- GGCX (gamma-glutamyl carboxylase): green, (biallelic; vitamin K-dependent clotting factors, combined deficiency of, type 1 MONDO:0010187; Other disorders of vitamin metabolism)
- SLC52A2 (solute carrier family 52 member 2): green, (biallelic; Brown-Vialetto-van Laere syndrome 2 MONDO:0013867; Disorders of riboflavin metabolism) PMID:26973221
- MTHFD1 (methylenetetrahydrofolate dehydrogenase, cyclohydrolase and formyltetrahydrofolate synthetase 1): green, (biallelic; Combined immunodeficiency and megaloblastic anemia with or without hyperhomocysteinemia MONDO:0060611; Disorders of folate metabolism) PMID:32414565 PMID:19033438
- MCEE (methylmalonyl-CoA epimerase): green, (biallelic; methylmalonic acidemia due to methylmalonyl-CoA epimerase deficiency MONDO:0009615) PMID:20301409
- ALPL (alkaline phosphatase, biomineralization associated): red, (both monoallelic and biallelic; disorder of bone metabolism; Hypophosphatasia)
- CYP27B1 (cytochrome P450 family 27 subfamily B member 1): green, (biallelic; vitamin D-dependent rickets, type 1A MONDO:0020723; Other disorders of vitamin metabolism)
- RPE65 (retinoid isomerohydrolase RPE65): green, (biallelic; Disorders of vitamin A metabolism; RPE65-related recessive retinopathy MONDO:0100368) PMID:9326941
- MMUT (methylmalonyl-CoA mutase): green, (biallelic; methylmalonic aciduria due to methylmalonyl-CoA mutase deficiency MONDO:0009612) PMID:20301409
- ABCD4 (ATP binding cassette subfamily D member 4): green, (biallelic; Methylmalonic aciduria and homocystinuria, cblJ type	MIM#614857; disorder of vitamin B12 metabolism) PMID:22922874 PMID:31113616
- RDH12 (retinol dehydrogenase 12): green, (biallelic; Leber congenital amaurosis 13 MONDO:0012990; Other disorders of vitamin metabolism) PMID:15322982 PMID:16269441
- FLAD1 (flavin adenine dinucleotide synthetase 1): green, (biallelic; myopathy with abnormal lipid metabolism MONDO:0009703; Disorders of riboflavin metabolism)
- MTRR (5-methyltetrahydrofolate-homocysteine methyltransferase reductase): green, (biallelic; Homocystinuria-megaloblastic anemia, cbl E type MIM#236270; Disorders of the metabolism of sulphur amino acids) PMID:27604308 PMID:9501215
- MMADHC (metabolism of cobalamin associated D): green, (biallelic; Homocystinuria, cblD type, variant 1 MIM#277410; Methylmalonic aciduria and homocystinuria, cblD type MIM#277410) PMID:27604308 PMID:18385497
- ETFDH (electron transfer flavoprotein dehydrogenase): green, (biallelic; multiple acyl-CoA dehydrogenase deficiency MONDO:0009282; Disorders of mitochondrial fatty acid oxidation)
- THAP11 (THAP domain containing 11): red, (biallelic; Methylmalonic aciduria, cblC type-like, MIM# 620940; Inborn disorder of cobalamin metabolism and transport, MONDO:0019220, THAP11-related) PMID:28449119
- CBLIF (cobalamin binding intrinsic factor): green, (biallelic; Intrinsic factor deficiency MIM#261000; Disorders of cobalamin absorption, transport and metabolism) PMID:27604308 PMID:14695536
- VKORC1 (vitamin K epoxide reductase complex subunit 1): green, (biallelic; vitamin K-dependent clotting factors, combined deficiency of, type 2 MONDO:0011837; Other disorders of vitamin metabolism) PMID:14765194
- MMACHC (metabolism of cobalamin associated C): green, (biallelic; Methylmalonic aciduria and homocystinuria, cblC type MIM#277400; Disorders of cobalamin absorption, transport and metabolism) PMID:27604308 PMID:16311595
- SLC52A3 (solute carrier family 52 member 3): green, (biallelic; Disorders of riboflavin metabolism; Brown-Vialetto-van Laere syndrome 1 MONDO:0024537) PMID:26973221
- PRDX1 (peroxiredoxin 1): green, (other; methylmalonic aciduria and homocystinuria type cblC MONDO:0010184) PMID:29302025 PMID:35190856
- ALDH1A3 (aldehyde dehydrogenase 1 family member A3): red, (biallelic; Isolated microphthalmia 8 MONDO:0014050; Other disorders of vitamin metabolism)
- VDR (vitamin D receptor): green, (biallelic; vitamin D-dependent rickets, type 2A MONDO:0010186, Other disorders of vitamin metabolism)
- TTPA (alpha tocopherol transfer protein): red, (biallelic; familial isolated deficiency of vitamin E MONDO:0010188; Other disorders of vitamin metabolism)
- SLC25A32 (solute carrier family 25 member 32): green, (biallelic; Exercise intolerance, riboflavin-responsive, MONDO:0014795; Disorders of riboflavin metabolism) PMID:26933868 PMID:28443623
- NADK2 (NAD kinase 2, mitochondrial): green, (biallelic; Disorders of niacin and NAD metabolism; 2,4-dienoyl-CoA reductase deficiency, MIM# 616034)
- NAXE (NAD(P)HX epimerase): green, (biallelic; Apolipoprotein A-I binding protein deficiency; Disorders of niacin and NAD metabolism)
- EPHX1 (epoxide hydrolase 1): red, (biallelic; Familial hypercholanemia MONDO:0011905; Other disorders of vitamin metabolism) PMID:34342583
- AMN (amnion associated transmembrane protein): green, (biallelic; Imerslund-Grasbeck syndrome 2 MIM#618882; Disorders of cobalamin absorption, transport and metabolism) PMID:12590260 PMID:27604308
- MTHFR (methylenetetrahydrofolate reductase): green, (biallelic; Homocystinuria due to methylene tetrahydrofolate reductase deficiency MONDO:0009353; Disorders of folate metabolism) PMID:7920641 PMID:26872964
- COASY (Coenzyme A synthase): green, (biallelic; neurodegeneration with brain iron accumulation 6 MONDO:0014290; Disorders of pantothenate and CoA metabolism)
- RBP4 (retinol binding protein 4): green, (both monoallelic and biallelic; Other disorders of vitamin metabolism; microphthalmia, isolated, with coloboma 10 MONDO:0014635)
- MMAB (metabolism of cobalamin associated B): green, (biallelic; methylmalonic aciduria, cblB type MONDO:0009614) PMID:12471062 PMID:20556797
- HLCS (holocarboxylase synthetase): green, (biallelic; Disorders of biotin metabolism; holocarboxylase synthetase deficiency MONDO:0009666) PMID:10190325
- CUBN (cubilin): green, (biallelic; Proteinuria, chronic benign MIM#618884; Imerslund-Grasbeck syndrome 1 MIM#261100) PMID:10080186 PMID:31613795
- NAXD (NAD(P)HX dehydratase): green, (biallelic; Disorders of niacin and NAD metabolism; Mitochondrial disease MONDO:0044970) PMID:30576410
- TCN1 (transcobalamin 1): amber, (biallelic; transcobalamin I deficiency MONDO:0008659) PMID:19686235
- PNPO (pyridoxamine 5'-phosphate oxidase): green, (biallelic; Pyridoxal phosphate-responsive seizures MONDO:0012407; Disorders of pyridoxine metabolism)
- TCN2 (transcobalamin 2): green, (biallelic; Transcobalamin II deficiency, 275350) PMID:19373259
- PANK2 (pantothenate kinase 2): green, (biallelic; pantothenate kinase-associated neurodegeneration MONDO:0009319; Disorders of pantothenate and CoA metabolism)
- CD320 (CD320 molecule): amber, (biallelic; Methylmalonic acidemia due to transcobalamin receptor defect MONDO:0013341) PMID:27604308 PMID:29663633
- SLC46A1 (solute carrier family 46 member 1): green, (biallelic; Hereditary folate malabsorption MONDO:0009238; Disorders of folate metabolism) PMID:17129779 PMID:7446347
- RDH5 (retinol dehydrogenase 5): green, (both monoallelic and biallelic; Fundus albipunctatus; Other disorders of vitamin metabolism) PMID:32232344 PMID:10369264
- MMAA (metabolism of cobalamin associated A): green, (biallelic; Disorders of cobalamin metabolism; methylmalonic aciduria, cblA type MONDO:0009613) PMID:12438653 PMID:15523652
- ETFA (electron transfer flavoprotein subunit alpha): green, (biallelic; multiple acyl-CoA dehydrogenase deficiency MONDO:0009282; Disorders of mitochondrial fatty acid oxidation)
- RBP3 (retinol binding protein 3): red, (biallelic; Retinitis pigmentosa 66 MONDO:0014093; Other disorders of vitamin metabolism)
- STRA6 (signaling receptor and transporter of retinol STRA6): amber, (biallelic; Matthew-Wood syndrome MONDO:0011010; Other disorders of vitamin metabolism)
- CYP2R1 (cytochrome P450 family 2 subfamily R member 1): green, (biallelic; vitamin D hydroxylation-deficient rickets, type 1B MONDO:0010810; Other disorders of vitamin metabolism)
- ETFB (electron transfer flavoprotein subunit beta): green, (biallelic; multiple acyl-CoA dehydrogenase deficiency MONDO:0009282; Disorders of mitochondrial fatty acid oxidation)
- LRAT (lecithin retinol acyltransferase): green, (biallelic; Leber congenital amaurosis 14) PMID:11381255
- RLBP1 (retinaldehyde binding protein 1): green, (both monoallelic and biallelic; Other disorders of vitamin metabolism; RLBP1-related retinopathy MONDO:0100444) PMID:9326942
- CYP24A1 (cytochrome P450 family 24 subfamily A member 1): green, (biallelic; Other disorders of vitamin metabolism; hypercalcemia, infantile, 1 MONDO:0020739)
- ZNF143 (zinc finger protein 143): amber, (biallelic; methylmalonic aciduria and homocystinuria MONDO:0016826) PMID:27349184 PMID:33845046
- UBIAD1 (UbiA prenyltransferase domain containing 1): green, (monoallelic; Schnyder corneal dystrophy MONDO:0007374 MIM#611632; Other disorders of vitamin metabolism)
- FOLR1 (folate receptor alpha): green, (biallelic; Neurodegenerative syndrome due to cerebral folate transport deficiency MONDO:0013110; Disorders of folate metabolism) PMID:27743887 PMID:30420205
- PLPBP (pyridoxal phosphate binding protein): green, (biallelic; pyridoxine-dependent epilepsy MONDO:0009945; Disorders of pyridoxine metabolism)
- LMBRD1 (LMBR1 domain containing 1): green, (biallelic; Methylmalonic aciduria and homocystinuria, cblF type MIM#277380; Disorders of cobalamin absorption, transport and metabolism) PMID:19136951 PMID:27604308
- NNT (nicotinamide nucleotide transhydrogenase): green, (biallelic; Disorders of niacin and NAD metabolism; glucocorticoid deficiency 4 MONDO:0013874)
- HCFC1 (host cell factor C1): green, (x-linked; methylmalonic acidemia with homocystinuria, type cblX MONDO:0010657; disorder of cobalamin metabolism) PMID:24011988
